Organism: Macaca mulatta
Source: Gene Ontology annotations
Aspect: biological process
Evidence codes: IEA electronic annotation; ISS sequence or structural similarity

Genes annotated directly (1):
- OXTR (oxytocin receptor): involved in, IEA; ISS

GO term: milk ejection reflex
A reflex that occurs in response to suckling, beginning with a nerve impulse from a receptor in the mammary gland and ending with the ejection of milk from the gland. Signaling never reaches a level of consciousness.
Identifier: GO:0060156
Synonyms: milk ejection
Parent terms: is a body fluid secretion; is a secretion by tissue; is a reflex; part of lactation
